# G1 to G0 transition involved in cell differentiation

Organism: Rattus norvegicus
Source: Gene Ontology annotations
Aspect: biological process
Evidence codes: IEA electronic annotation; ISO sequence orthology

A cell cycle arrest process that results in arrest during G1 phase, whereupon the cell enters G0 phase, in the context of cell differentiation.

Genes annotated directly (5):
- Capn3 (calpain 3): involved in, ISO
- Cdk5r1 (cyclin-dependent kinase 5 regulatory subunit 1): acts upstream of or within, ISO
- Rnf112 (ring finger protein 112): acts upstream of or within, ISO
- Gata6 (GATA binding protein 6): acts upstream of or within negative effect, ISO
- Zfp503 (zinc finger protein 503): involved in, IEA; ISO

Identifier: GO:0070315
Synonyms: G1/G0 transition involved in cell differentiation
Parent terms: is a G1 to G0 transition; part of cell differentiation
